# dextrocardia

Organism: Rattus norvegicus
Source: Rat Genome Database disease ontology annotations
Evidence codes: ISO sequence orthology; ISS sequence or structural similarity

A congenital defect in which the heart is located on the right side of the THORAX instead of on the left side (levocardia, the normal position). When dextrocardia is accompanied with inverted HEART ATRIA, a right-sided STOMACH, and a left-sided LIVER, the combination is called dextrocardia with SITUS INVERSUS. Dextrocardia may adversely affect other thoracic organs.

Genes annotated directly (15):
- Dnah5 (dynein, axonemal, heavy chain 5): ISO from ClinVar PMID:11062149
- Rock2 (Rho-associated coiled-coil containing protein kinase 2): ISO from ClinVar
- Ciroz (ciliated left-right organizer protein containing ZP-N domains): ISS from MouseDO
- Clcn5 (Cl-/H+ antiporter 5): ISO from ClinVar PMID:15895257
- Smarca4 (SWI/SNF related BAF chromatin remodeling complex subunit ATPase 4): ISO from ClinVar PMID:25741868
- Pmp22 (peripheral myelin protein 22): ISO from ClinVar PMID:10078969
- Nek1 (NIMA-related kinase 1): ISO from ClinVar PMID:25741868
- Rai2 (retinoic acid induced 2): ISO from ClinVar
- Sec23b (SEC23 B, COPII component): ISO from ClinVar PMID:19561605
- Myrf (myelin regulatory factor): ISO from ClinVar PMID:25741868
- Rab23 (RAB23, member RAS oncogene family): ISO from ClinVar PMID:25741868
- Cfap53 (cilia and flagella associated protein 53): ISO from ClinVar PMID:25741868
- Pkd1l1 (polycystin 1 like 1, transient receptor potential channel interacting): ISO from ClinVar PMID:25741868
- Zic3 (Zic family zinc finger 3): ISO from CTD PMID:17127413
- Zfyve16 (zinc finger FYVE-type containing 16): ISO from ClinVar

Further genes annotated to more specific terms (21):
- Ap1b1 (adaptor related protein complex 1 subunit beta 1)
- Ccdc39 (coiled-coil domain 39 molecular ruler complex subunit)
- Ccdc40 (coiled-coil domain 40 molecular ruler complex subunit)
- Daw1 (dynein assembly factor with WD repeats 1)
- Dnaaf19 (dynein axonemal assembly factor 19)
- Dnaaf2 (dynein, axonemal, assembly factor 2)
- Dnaaf3 (dynein, axonemal, assembly factor 3)
- Dnaaf4 (dynein axonemal assembly factor 4)
- Dnah11 (dynein, axonemal, heavy chain 11)
- Dnai1 (dynein, axonemal, intermediate chain 1)
- Dnai2 (dynein, axonemal, intermediate chain 2)
- Drc1 (dynein regulatory complex subunit 1)
- Foxj1 (forkhead box J1)
- Kcnn4 (potassium calcium-activated channel subfamily N member 4)
- Mbl2 (mannose binding lectin 2)
- Odad2 (outer dynein arm docking complex subunit 2)
- Odad3 (outer dynein arm docking complex subunit 3)
- Rsph1 (radial spoke head component 1)
- Rsph4a (radial spoke head component 4A)
- Slit2 (slit guidance ligand 2)
- Spag1 (sperm associated antigen 1)

Identifier: DOID:9565
Synonyms: Dextrocardias; heart predominantly in right hemithorax
Parent terms: is a congenital heart disease
Child terms with annotated genes: Kartagener syndrome (23); visceral heterotaxy 1 (1)
